# negative regulation of establishment of protein localization to telomere

Organism: Sus scrofa
Source: Gene Ontology annotations
Aspect: biological process
Evidence codes: IEA electronic annotation

Any process that stops, prevents or reduces the frequency, rate or extent of establishment of protein localization to telomere.

Genes annotated directly (1):
- TERF1 (telomeric repeat binding factor 1): involved in, IEA

Identifier: GO:1904850
Synonyms: down regulation of establishment of protein localisation to telomere; down regulation of establishment of protein localization to chromosome, telomeric region; down regulation of establishment of protein localization to telomere; down-regulation of establishment of protein localisation to telomere; down-regulation of establishment of protein localization to chromosome, telomeric region; down-regulation of establishment of protein localization to telomere
Parent terms: is a regulation of establishment of protein localization to telomere; is a negative regulation of establishment of protein localization
Regulates: negatively regulates establishment of protein localization to telomere
